Relations of Homo sapiens GNL1 in curated interaction databases, through Pathway Commons

GNL1 interacts with ABCF2 (IntAct/BioGRID) [PMID 28514442, 33961781]; AHCYL1 (BioGRID) [PMID 35831314]; ALDOC (BioGRID) [PMID 22863883]; ALYREF (BioGRID) [PMID 26344197]; BCAR1 (BioGRID) [PMID 33001583]; C1QBP (BioGRID) [PMID 32877691]; CCDC116 (IntAct/BioGRID) [PMID 28514442, 33961781]; CFTR (IntAct) [PMID 36012204]; CSNK2A1 (BioGRID) [PMID 35271311]; CSNK2A2 (BioGRID) [PMID 35271311]; CSNK2B (BioGRID) [PMID 35271311]; CTDP1 (BioGRID) [PMID 35831314]; DDX18 (BioGRID) [PMID 26344197]; DISC1 (IntAct) [PMID 31413325]; DNAJB6 (BioGRID) [PMID 33961781]; DYNC1I2 (IntAct/BioGRID) [PMID 28514442, 33961781]; EFTUD2 (BioGRID) [PMID 28515276]; EIF3B (BioGRID) [PMID 35831314]; EIF5B (BioGRID) [PMID 26344197]; EP300 (BioGRID) [PMID 33742100]; FAU (IntAct/BioGRID) [PMID 30021884]; FBXO32 (BioGRID) [PMID 33462405]; FGB (IntAct/BioGRID) [PMID 28514442, 33961781]; GDI1 (IntAct/BioGRID) [PMID 18255255]; GTF2F1 (BioGRID) [PMID 35831314].
GNL1 interacts with HGF (IntAct) [PMID 11597998]; HINT1 (IntAct/BioGRID) [PMID 28514442]; HNRNPC (BioGRID) [PMID 26344197]; HNRNPH1 (BioGRID) [PMID 26760575]; HSPA8 (BioGRID) [PMID 32687490]; HUWE1 (BioGRID) [PMID 26344197]; INS (BioGRID) [PMID 32457219]; INSR (BioGRID) [PMID 7953556]; KIFBP (BioGRID) [PMID 35831314]; KLHL40 (IntAct/BioGRID) [PMID 28514442, 33961781]; KPNA3 (BioGRID) [PMID 26344197]; KPNB1 (BioGRID) [PMID 35831314]; KRR1 (BioGRID) [PMID 26344197]; MAPT (BioGRID) [PMID 36634849]; MAX (BIND) [PMID 12808131]; MIER1 (BioGRID) [PMID 35831314]; MRPL42 (BioGRID) [PMID 33961781]; MYC (BIND) [PMID 12808131]; NCL (BioGRID) [PMID 35831314]; NOLC1 (BioGRID) [PMID 35831314]; NOP58 (BioGRID) [PMID 26344197]; NRDC (BioGRID) [PMID 35831314]; NTNG1 (BioGRID) [PMID 33961781]; NTRK1 (BioGRID) [PMID 25921289]; PABPC4 (BioGRID) [PMID 26344197].
GNL1 interacts with PAPSS1 (IntAct/BioGRID) [PMID 28514442, 33961781]; PES1 (BioGRID) [PMID 26344197]; PGK1 (BioGRID) [PMID 35271311]; PLEKHA4 (BioGRID) [PMID 31091453]; PPP6R3 (BioGRID) [PMID 35831314]; PRKN (BioGRID) [PMID 33305682, 35256949, 35509820]; PRPF8 (BioGRID) [PMID 35831314]; PTP4A1 (IntAct/BioGRID) [PMID 18255255]; RACK1 (BioGRID) [PMID 35271311]; RAD21 (BioGRID) [PMID 22145905]; RAF1 (BioGRID) [PMID 36244648]; RANGAP1 (BioGRID) [PMID 26344197]; RPL19 (BioGRID) [PMID 35271311]; RPL4 (BioGRID) [PMID 35271311]; RPL5 (BioGRID) [PMID 22939629]; RPL7 (BioGRID) [PMID 26344197]; RPLP0 (BioGRID) [PMID 26344197]; RPN2 (BioGRID) [PMID 36168628]; RPS15A (BioGRID) [PMID 22939629, 26344197]; RUVBL2 (BioGRID) [PMID 35831314]; SETDB1 (BioGRID) [PMID 35831314]; SHC1 (BioGRID) [PMID 7953556]; SIRPA (BioGRID) [PMID 19299420]; SLC2A12 (IntAct/BioGRID) [PMID 28514442, 33961781]; SMAD4 (BioGRID) [PMID 31932471].
GNL1 interacts with SNCA (BioGRID) [PMID 36634849]; SRP14 (BioGRID) [PMID 35271311]; STK17A (BioGRID) [PMID 36736316]; STK17B (BioGRID) [PMID 36736316]; TCOF1 (BioGRID) [PMID 35831314]; TIPARP (BioGRID) [PMID 35439318]; TRIM67 (BioGRID) [PMID 36215168]; TUBB4B (BioGRID) [PMID 35831314]; TULP3 (IntAct/BioGRID) [PMID 28514442, 33961781]; UBR4 (BioGRID) [PMID 35831314]; USP9X (BioGRID) [PMID 35831314]; VPS35 (BioGRID) [PMID 33305682]; WDCP (IntAct/BioGRID) [PMID 28514442, 33961781]; WDR5 (BioGRID) [PMID 33022573]; ZNF212 (IntAct/BioGRID) [PMID 18255255]; ZRANB1 (BioGRID) [PMID 35944360].